Organism: Bos taurus
Source: Gene Ontology annotations
Aspect: biological process
Evidence codes: IEA electronic annotation; ISS sequence or structural similarity

Genes annotated directly (2):
- CD81 (CD81 molecule): involved in, ISS
- TLR9 (toll like receptor 9): involved in, IEA; ISS

Genes annotated directly: involved in, IEA (4):
SH3KBP1, IL6, TNIP2, NOD2

Further genes annotated to more specific terms (37):
BCL6, BMI1, CD27, CD320, CD74, DDRGK1, EPHB2, FCRL3, GPR183, HMCES, IFNG, IL4, IL7, IRS2, KMT5B, KMT5C, MAD2L2, MEF2C, MMP14, MSH2, NCKAP1L, PCID2, PMS2, PTPRC, RIF1,
SASH3, SHLD1, STAT5A, STAT5B, SYK, TFRC, TGFB1, TNFRSF13C, TNFSF13, TP53BP1, VAV3, XBP1

GO term: positive regulation of B cell activation
Any process that activates or increases the frequency, rate or extent of B cell activation.
Identifier: GO:0050871
Synonyms: positive regulation of B lymphocyte activation; positive regulation of B-cell activation; positive regulation of B-lymphocyte activation; up regulation of B cell activation; up-regulation of B cell activation; upregulation of B cell activation
Parent terms: is a regulation of B cell activation; is a positive regulation of lymphocyte activation
Regulates: positively regulates B cell activation
Child terms with annotated genes: positive regulation of B cell proliferation (19); B cell costimulation (2); positive regulation of B cell differentiation (9); positive regulation of isotype switching (13)
